Term: large intestine
Species: Homo sapiens
Database: TISSUES (Jensen lab), knowledge channel; confidence from 1 to 5
Description: The more terminal division of the vertebrate intestine that is wider and shorter than the small intestine, typically divided into cecum, colon, and rectum, and concerned especially with the resorption of water and the formation of feces.
Identifier: BTO:0000706
Parent terms: part of intestine
Child terms with annotated genes: colon (1083); rectum (10)
Aspect: BrendaTissueOBO

Genes annotated directly: confidence 4, UniProtKB-RC (1092):
TP73, CTSO, NXPE1, ACADL, TMEM39B, ABCF2, MIOX, PDE10A, RNASET2, CLCNKA, RNF19A, C1R, PGPEP1, CYP4F11, SLC17A5, TRIT1, WDR77, CKMT1A, TRABD2A, C1QTNF1, TMEM184A, SLU7, STK17A, ASMTL, SLC35A2,
SLC25A34, SH3D19, RP1L1, ALDH1A1, BLCAP, STARD3NL, ELMO3, CALML4, MSTN, FBXO22, SLC35D2, ZC4H2, FNTA, SLC27A2, APTX, SLC47A1, TDG, MECP2, TSEN15, NPRL2, PCNX2, SMCO4, SUMF1, GPATCH4, SHROOM3,
AZGP1, WDFY3, FTL, ZNF280C, DCDC2, ESYT3, MPPED2, GLRX2, DPEP1, PCNX1, GJB2, CIMAP1D, LTBP3, TRNAU1AP, ADCK5, TP53, CLEC7A, PHF20L1, FANCC, DHX32, C6orf89, SMARCC2, RGN, GTF2IRD2B, PTPN4,
PAQR5, FOXI1, AKAP1, PEX26, INPP1, SLC22A23, SLC35B2, BCAS3, TSEN2, TMEM61, LGALS9C, PAFAH1B1, HOXD10, DUS1L, MUC20, ATP11B, TP53I13, CNPY3, POLR2J, SAE1, CNOT11, ASAP3, LTB, BSPRY, TSPAN13,
CTSL, KCTD5, EZR, CCL7, MAP3K10, DEPP1, CDK5RAP3, TMEM267, TMBIM1, TASP1, ACOX1, ASCC2, FCGBP, ELOC, UBXN1, AP3B1, NECAP2, TERF2IP, AFTPH, SCEL, FOS, PPP1R14D, HABP2, UNC5CL, PKP3,
GTF3C2, NLRP3, UCK1, DRC3, USP22, ZNF562, VPS8, AADAC, CYB5D2, LEO1, ATF7, B3GNT1, CDC20, AHCYL2, PLEKHA5, MUC12, MORF4L1, OLFM4, TRAF2, ANKRD49, BTNL3, NIPSNAP1, GIPR, DPH2, SRSF6,
CBLIF, TSPAN8, DNAAF2, SMAGP, SIGIRR, SLC28A2, MMP7, NOX1, FAM3D, CARMIL1, KLK6, PHETA2, SMYD2, POPDC2, TMEM252, SPDL1, CLEC2B, SPINT1, PLD3, PAX4, ZNF212, TM2D3, SGK2, CFB, BTG1,
NEK3, MRPL38, NOP2, WSB1, CXCR3, MYO5B, CBX4, COQ10A, MDM2, USH1C, CLDN8, HSD17B11, GRAMD2B, FRMD8, NUCKS1, KRTCAP2, TSPAN33, KIF21A, DHRS9, TM9SF2, PPP1R21, CTBP2, NR2C1, CLCA1, COASY,
LYG1, DEAF1, SAMD9, MTIF3, GDAP2, ETFA, PYCARD, NDUFA9, ELP6, MOCS1, RPS10, SQLE, DOCK10, LIMA1, CNOT8, EDEM2, CARD6, MRAP2, TIGD6, REG4, OGFOD2, ACOT4, CDKN2AIP, ARHGEF19, GRM8,
SYBU, SCAP, UBQLN4, CYP27A1, HNF1B, ZG16, SNX7, GGT6, GPBP1L1, GFM2, TRPV5, PHF23, PPP1R12A, ATP4B, CNNM2, KRT24, RNASE2, CDC40, CXCR4, HDAC8, MTHFD2, CAPRIN1, TSC22D1, PLEKHB2, LIPH,
FBXL5, TMC7, THNSL2, GUCA2B, TLE1, AHCYL1, BLTP1, TYW2, ODAPH, NBN, SH3RF2, RPS6KA1, PLAGL1, FKBP8, CGNL1, MED18, RBM15B, TCF7L2, H1-0, PMPCA, PPIE, GLMP, PDCD6, CYP3A5, MEP1A,
IGFBP4, ANKRD50, PLK2, GANC, SLC22A7, PFDN1, PSME3IP1, ZNF616, RSL1D1, CARF, FBXL20, CASP5, SPIB, PRR15, FIG4, RSAD1, XRN2, ERCC6L, CORO7-PAM16, ARFGEF3, BPGM, GLB1, TRIM8, TMEM248, RPS6,
PFN1, GUF1, LAT, SNX2, DDX24, GCHFR, P4HTM, PTPRJ, ABLIM3, SULT1A1, ARHGDIA, ALPG, PLEKHA3, PRICKLE3, WFDC1, OGT, DHRS4L2, DENND1C, AEN, EDN2, TMEFF2, INO80B, DBR1, TMEM39A, CEP89,
ZNF561, DDX21, SOD3, INTS12, ANGPT2, ANXA10, PLIN3, UGT1A8, RASSF9, NOXO1, ZNF280D, CD59, SLC19A2, POF1B, PAMR1, WDR44, IL15, MFSD11, CSDC2, GKN1, RAB1A, HSPG2, BIVM, AKAP7, MPZL3,
OSMR, PTPN12, RPL26, ASB8, MARS1, REN, FLAD1, DEFB1, TCEA3, SLC12A8, MISP, SLC22A6, DPP4, HDX, LRRC19, VTA1, MT1M, GALNT9, IRF2BP1, UTP6, DNAJC10, ICOSLG, IMPDH2, MOB2, CLTRN,
MYCT1, LGALS12, CDK18, AGRN, RORC, PRSS8, AURKA, SPINT2, SLC6A18, SNAP47, COQ6, LYPLA2, MRPS12, CYP2B6, GSKIP, SERPINA4, LAMB1, GLUL, APOA4, PPP1R9A, PLCD3, ACTN1, SMPDL3B, DUS2, GLDN,
RPL27A, MTAP, MLX, EPS8L3, P4HA3, IARS1, CD82, KLKB1, HERPUD2, SLC29A1, MUC5AC, CWH43, CLPTM1L, PROC, GIPC2, PSKH1, DHRS3, PYY, AQP8, DNAJB5, LRRC49, PGA3, LIME1, ACSL5, CREB3L1,
H2AC11, TRPV4, NOSTRIN, ZNF821, TNPO3, PRDM10, PECR, EGLN3, MYH11, CD151, SLC22A12, ATP6V0D2, IL37, NMRK1, SMYD3, SMG8, SLC5A12, WDR13, ABHD17A, ATRIP, ATPSCKMT, ETS2, SPRTN, SURF1, SLC5A10,
SGO2, TPM1, EIF4ENIF1, GLO1, FEM1C, CDK10, PIMREG, ZFP64, ISG15, ZNF555, UBE2E1, SMAP1, RNF111, MELK, RAB25, HDHD3, PROM1, UBAP1, TDP2, CARD14, ARID5B, CTDP1, RELA, SLC14A1, LEFTY1,
RELT, TMEM184C, ATP8B4, SRPRB, RASAL3, VPS45, RIPOR1, MAPKAPK3, RETREG1, GAPVD1, NMNAT3, BEST2, AOC1, HPGD, KLHL24, ACTR3B, DNHD1, MUC4, PTPRB, CD177, TNS2, CDCA4, CHCHD4, NUP85, MTMR8,
DPP3, NPHS2, KIF20B, CA9, UBE2S, RAB3IL1, DPYS, PRPF4, EGF, QPCTL, MUC2, USP34, SLC25A16, TMEM214, HHLA2, BIN2, RETSAT, HEPH, FAM114A1, CTNNA1, SETDB2, NCKAP1L, PARVB, KMT5B, SPON2,
AK1, SCNN1A, SCAPER, GEMIN8, TMIGD1, UPP1, PTTG1IP, NXPE4, CYTL1, ATP8B2, ADGRL3, PAPSS2, SH3BP5L, ACOX2, FAM3A, AGTRAP, TSKU, KIF16B, AMT, MARS2, CHP2, CLMN, ZNF529, ZNF830, C9IZ59_HUMAN,
ADGRG5, GPRC5A, MUC3A, WDR1, HPDL, CNPPD1, TMEM54, FAU, BCO1, ACADM, TAF1B, TRMT2B, TMEM125, DPY19L4, RPL18, C1orf210, MANF, SEMA4A, AP3B2, YIF1B, TMEM86A, EXOC3, ZZZ3, CLCA4, TRAPPC11,
CRADD, PGA5, TM4SF4, TFF2, FUT3, PPM1A, VPS35, AK4, TP53RK, C3orf52, SLC39A14, FTSJ3, SERBP1, C8G, HAUS6, ADIPOR2, SLC35B3, ASPN, TGFA, KHNYN, CCDC92, ZNF22, SPG11, ZDHHC3, CKMT1B,
STEAP3, CCDC80, EGLN1, NIPSNAP2, TMEM223, TNFRSF10B, KLC3, SNRPF, GHDC, STC1, SEMA4B, CDX2, VPS26A, SGIP1, MED1, GLB1L2, EPN3, SLC22A4, LIF, NEUROG3, HACD4, SLC23A1, VRK2, CD164, CHCHD2,
ESYT2, MTERF1, FGFR1, STOML1, PPHLN1, CLCN3, ARHGAP29, CASD1, TBC1D9B, C2CD4A, ST13, DEPTOR, DVL2, AQP2, CLDN7, TCF19, BARX2, TMEM134, ANXA9, NFIB, SLC28A3, MUC13, BOLA3, XPNPEP2, TMPRSS4,
HTR2B, N4BP2L2, SLC28A1, LGALS4, TFF1, PLAAT3, ILK, PGAP3, ORMDL3, ALDOC, SLC16A9, BKGD, SLC12A2, HADHB, PRKCZ, POU2AF3, TYW1, SLC22A2, TPM2, DMAP1, ASPHD1, ANKMY2, NAGPA, SIRT7, SRSF9,
SLC9A2, IL12RB1, SNX3, AP3S2, CISH, FLVCR2, ZNF394, ESRP1, RPL24, SDCBP, GREM2, GAL3ST2, VPS33A, CDCA8, RPL35A, SERPINA1, GDA, CLDN2, GALNT11, RAB17, NR1H4, POLR1D, ZFP2, SMTN, AMDHD1,
PPP2R1A, ATL2, DAP3, LRG1, NLRX1, FAM151A, SLC35H1, ITPKB, FAAH2, TCP1, AKNAD1, ITM2C, LSR, RPS19, CRABP2, PMF1, GALNT12, PHOSPHO1, HDAC11, TRIOBP, ANAPC1, SMAP2, TMX3, SLC25A39, SEPTIN11,
NTRK1, PPIL4, FOXRED2, RPS2, ADAMTS5, TBCD, CYB5R1, TSPAN1, SNRNP25, HOXB6, FPGT, ADTRP, LSAMP, H2AC15, RHOJ, CEACAM7, PRR5, ST8SIA1, SLC2A4, DOK4, TBC1D2B, KCNK15, ARHGEF38, RPL39, STX12,
INSL5, LYRM1, RAD17, CTSZ, ACOT7, DUSP6, EEF1AKMT3, LPCAT4, NAA16, FHIT, TNFRSF21, ERC1, SMS, SLC23A3, HEATR6, SLC41A3, UNC45A, ROBO4, ACKR5, HMBOX1, AP1M2, APIP, PLA2G15, FOXF1, CALB2,
SELENBP1, BCLAF3, TPD52, DGCR6L, PPP2R5D, ZSWIM1, SPATA20, IDH2, KRT18, EI24, POLR1A, RPL3, ARL15, SP1, MEPCE, ANKZF1, TRMT1, GIN1, CD109, PRRC2C, ARSB, GDE1, P4HB, HOXB5, RNH1,
CLIP1, GOSR2, HSD17B2, AGR2, ZNF586, ANKRD10, ERAL1, ZNF250, OGG1, ATF7IP, RPL5, PLSCR1, EIF3L, YTHDF1, EXOC3-AS1, MGME1, NMUR2, CLEC18C, PRPF6, BTBD2, DNA2, CASZ1, ACBD4, WFDC2, PCGF2,
TPST2, RNF38, ARHGAP32, TMEM187, CES3, PSEN2, C17orf78, METTL18, THOC5, FBP2, CFAP410, DDAH1, MS4A12, JDP2, RPL37, RUVBL2, CSTPP1, RPLP0, YWHAZ, PLEKHA1, RNF167, RNF186, BRD3, SULF2, NDE1,
PCDH18, DNAJB12, RBM28, DNTTIP2, YY1AP1, ZCCHC10, FMO1, SNCG, NSUN4, TRPM7, GABARAPL1, SLC39A5, SIDT1, TM4SF20, PSG3, SRSF5, CERS6, DNAJC19, UGT1A10, TXNDC12, RSRC2, CSNK1G2, DHX58, TMEM45B, NARS1,
GATAD2A, OSBPL2, HAUS7, GSN, PODN, SLC30A5, REL, LMO2, ACVR2A, RNF185, ZWINT, FGF19, ZBTB20, MT1X, HSP90AB1, FA2H, NOP14, TTI2, RAC1, TRMT2A, STX3, DMRT3, AOX1, LGALS9B, SLC26A3,
GUSB, MTRFR, ATP10B, SLC22A11, CUX1, IL17RE, HOXA9, MFSD6, APPL2, CIDEC, DPP9, KITLG, RNASE3, MICAL1, LYZ, SPRING1, CCHCR1, RAB22A, TADA3, CYP4A11, B3GALT5, HOXD9, SLC38A12, RPL28, GNPNAT1,
LMLN, CORO7, IMMT, USP48, PIGG, KRT8, GSTM1, TENT5A, SOD1, SLC6A7, KCTD9, CLTC, CLEC18A, CHST12, TRAF3IP2, STK16, PPP1R26, FAM234A, DNAJA3, ESAM, GAREM1, ZNF3, TMEM200A, FABP1, CPE,
WDR55, WNT11, DIDO1, NAA35, PLK1, PARP8, SLC35F2, C16orf89, OTUB1, INTS11, GCNT3, SMIM3, MICAL2, FUT5, GSDMB, AKR7A3, HDAC7, SEC11A, PGA4, TRAPPC3, TBC1D23, LAMTOR5, FAM161A, RGS14, ATXN7,
SPDEF, TINAGL1, SLC44A3, B4GALT4, SUMF2, NUP62CL, TMEM185B, ZNF552, FERMT1, TMTC3, PHKA2, DROSHA, NOXA1, FAM50A, OXCT1, EIF4EBP1, ZFAND1, MRPL34, DCHS2, CNDP2, ARHGEF17, CRYAA, TFF3, SLC16A1, FBXW5,
MYOM3, VSIG2, ITGB7, AKR1A1, GALE, H2AC13, GDPD2, LGALS2, SDHA, MBTD1, SLC47A2, ALG13, BTN2A1, MAP3K9, ANKEF1, TSC22D3, NCBP3, TRMO, AHNAK2, PPP1R1B, MRPS11, STUB1, PATZ1, BTNL8, ABCB6,
TUT1, ZNF496, ACY3, SLTM, POGZ, MTARC2, LNX2, STAP2, ARSD, NQO1, TNIP1, PTPN3, CAPN13, LRRFIP2, DAO, PEX6, FAM222B, ICA1, FBXL12, HFE, TSPAN3, ZNF524, RARG, RPS5, ZNF217,
SPATA7, ANKRD13C, EXOSC2, SLC30A9, SLC61A1, VPS52, SERPINB6, SVEP1, PSTK, TOR4A, H2AC16, LGALS3BP, SOD2, METTL25, ARHGEF10L, SUPT3H, PTPRR, CA7, DOCK2, ETV4, TMEM80, RANBP3, PHF10, ACTRT3, LMNA,
RPL21, SMUG1, DISP1, SCFD2, TMED10, H2AC17, LGALS9, RHOF, NSMF, RHOA, MYH14, ANXA2, RPS29, DNAJB2, SLC9A3, CXXC1, SRI
